Organism: Homo sapiens
Source: miEAA, NPInter mature

microRNAs (1):
- hsa-miR-124-3p

microRNA set: GCNT4
